# Spastic paraparesis deafness

Organism: Homo sapiens
Source: Enrichr library Rare Diseases AutoRIF ARCHS4 Predictions
Set type: genes associated with a disease
Resource: https://amp.pharm.mssm.edu/geneshot/

Genes (200):
SLC8A2, PREPL, MAP1A, CADM3, DOCK3, SYN2, LGI3, CASKIN1, FAIM2, RAB6B, RP5-1187M17.10, MGAT5B, CA11, OCA2, PDZD4, SLC45A2, CAMK2A, KCNC1, KCNJ9, TPPP, AGAP2, CKMT1B, NPTXR, TMEM59L, CCK,
RPS4XP5, SV2B, KCNJ4, HPCA, OLFM1, PHF24, NCDN, PCDHGC5, NGEF, MAPRE3, KCNT1, SLC1A2, HPCAL4, SOX10, NECAB1, SNPH, TYRP1, CABLES1, ALDH3B2, GABRD, PRRT1, ATP2B2, MBP, PMEL, CLIP3,
HCN2, CHN1, GABRA1, NAPB, IQSEC3, SNCB, B3GAT1, PPFIA3, DCT, UNC13A, SULT4A1, GPI, KCNA2, ZNF812P, P2RX2, ZNF365, RAPGEF4, RPH3A, MAP3K10, TMEM151A, GPR143, SLC6A7, PNMA8B, DIRAS2, KIAA0513,
ATP1A3, SNAP91, ADGRB2, NDRG4, TUBB4A, ANKRD40, CPLX2, AIFM3, SLC6A1, DLG4, SEPTIN4, SYP, RUNDC3A, SPTBN4, RAB3A, TMEM33, SLC25A23, ABCA2, DNM1, KRIT1, GNAO1, ATP6V0A1, STXBP1, NDRG2, VSNL1,
STX1A, MYO5A, PSD, KCNH3, SCN1B, RASGRF1, KCNS1, KCNA1, SCN2B, GALNT17, KCNQ2, JPH3, LYNX1, SLC22A17, GRIN1, KCNC2, SYNGR1, NPTX1, CYP46A1, SYN1, PEX5L, SLC35F2, NCS1, YWHAH, NRGN,
APLP1, FMN1, CALM1, NRSN2, GAS7, PLEKHB1, PPFIA4, SEPTIN5, SNAP25, SERPINI1, ATP2B3, USP22, YWHAG, SYT7, SORT1, MITF, CPNE6, ANKRD24, DIRAS1, PRKAR1B, CAMK2B, PPP2R2C, TMEM151B, MCF2L, MAPK8IP1,
PACSIN1, MTURN, CEND1, PRKCE, AK5, RIMS3, CALM3, MLANA, GPRC5B, BSN, IDS, FBXL16, KIF1A, TSC22D2, ALDOA, GABBR1, CPLX1, TSPYL1, DNAJC6, SLC12A5, CNP, CTTN, ASPNAT, LSM12, CHRM1,
MAPK8IP2, REEP5, DLGAP1, PHYHIP, ADAM11, STX1B, CHD5, SLC24A5, RAP1GAP, FAM163B, SLC6A17, SLC17A7, HAPLN4, SYT1, DDN, PPP1CB, PAQR6, IGSF8, EPB41L1, SH3GL2, CABP1, UNC5A, SCAMP5, KCNC3, BRSK1
